Organism: Sus scrofa
Source: Gene Ontology annotations
Aspect: cellular component
Evidence codes: IEA electronic annotation; ISS sequence or structural similarity

Genes annotated directly (3):
- ITGAV (integrin subunit alpha V): part of, IEA
- ITGB3 (integrin subunit beta 3): part of, IEA
- IGF1 (insulin like growth factor 1): part of, ISS

GO term: alphav-beta3 integrin-IGF-1-IGF1R complex
A protein complex that consists of an alphav-beta3 integrin complex bound to insulin-like growth factor-1 (IGF-1) and type I insulin-like growth factor receptor (IGF1R). IGF1R is a heterotetramer that consists of two alpha-subunits and two beta-subunits.
Identifier: GO:0035867
Parent terms: is a plasma membrane protein complex
